signal transduction by p53 class mediator
Homo sapiens, Harmonizome dataset GO Biological Process Annotations

An intracellular signaling process that is induced by the cell cycle regulator phosphoprotein p53 or an equivalent protein. (Gene Ontology, GO_0072331)

Link: http://amigo.geneontology.org/amigo/term/GO:0072331
Set type: biological process
Association: gene-biological process associations from curated gene annotations
Measurement: association by literature curation

Genes (127):
AEN ATM ATRX BAG6 BATF BAX BCL3 BOK BRCA1 BRCA2 CASP2 CDIP1 CDK2 CDKN1A CDKN1B COP1 CRADD DDIT4 DDX5 DYRK2 E2F1 E2F2 E2F7 EDA2R EP300
FHIT FOXM1 FOXO3 GML GREM1 GTSE1 HINT1 HIPK1 HIPK2 IFI16 ING4 JMY KAT5 MDM2 MDM4 MIF MSH2 MUC1 MYBBP1A MYO6 NBN NDRG1 NUPR1 PAXIP1 PDK2
PERP PGAP2 PHLDA3 PIDD1 PMAIP1 PML PPP1R13B PSMA1 PSMA2 PSMA3 PSMA4 PSMA5 PSMA6 PSMA7 PSMA8 PSMB1 PSMB10 PSMB11 PSMB2 PSMB3 PSMB4 PSMB5 PSMB6 PSMB7 PSMB8
PSMB9 PSMC1 PSMC2 PSMC3 PSMC4 PSMC5 PSMC6 PSMD1 PSMD10 PSMD11 PSMD12 PSMD13 PSMD14 PSMD2 PSMD3 PSMD4 PSMD5 PSMD6 PSMD7 PSMD8 PSMD9 PSME1 PSME2 PSME3 PSME4
PSMF1 PYCARD RPS27A RPS27L RPS6KA6 RRP8 SHISA5 SIRT1 SNW1 SOX4 SP100 STK11 TFAP4 TMEM109 TOPORS TP53 TP53BP2 TP63 TP73 TRIAP1 UBA52 UBB UBC USP10 USP28
WWOX ZNF385B
